Organism: Homo sapiens
Source: DSigDB
Evidence: ChEMBL activity

Targets (1):
- GBA1 (glucosylceramidase beta 1): Potency 631.0 nM; Potency 63.1 nM; Potency 3162.28 nM; Potency 71.6 nM

Compound: Isofagomine
